# PMC5602684 F1

Organism: Homo sapiens
Source: Enrichr library PFOCR Pathways 2023
Set type: genes read from a pathway figure of a published paper
Resource: https://pfocr.wikipathways.org/

Genes (10):
- BRCA1 (BRCA1 DNA repair associated)
- CXCL12 (C-X-C motif chemokine ligand 12)
- CXCR4 (C-X-C motif chemokine receptor 4)
- EGF (epidermal growth factor)
- EGFR (epidermal growth factor receptor)
- IGF1 (insulin like growth factor 1)
- MDM2 (MDM2 proto-oncogene)
- PDZK1 (PDZ domain containing 1)
- PTEN (phosphatase and tensin homolog)
- SRC (SRC proto-oncogene, non-receptor tyrosine kinase)

Study: PMC5602684
